hereditary spherocytosis
Homo sapiens, Alliance of Genome Resources disease annotations

A congenital hemolytic anemia characterized by the production of red blood cells with a sphere shape, rather than the normal biconcave disk shape.

Identifier: DOID:12971
Synonyms: acholuric jaundice; chronic acholuric jaundice; congenital hemolytic jaundice; congenital spherocytic hemolytic anemia; congenital spherocytosis; Debrie's familial haemolytic disease
Parent terms: is a obstructive jaundice; is a congenital hemolytic anemia
Child terms with annotated genes: hereditary spherocytosis type 1 (4); hereditary spherocytosis type 2 (1); hereditary spherocytosis type 3 (1); hereditary spherocytosis type 4 (1); hereditary spherocytosis type 5 (1)
Evidence codes: IAGP association of genotype and phenotype; IEA electronic annotation; IEP expression pattern

Associated genes (15):
- ANK1 (ankyrin 1): implicated, IAGP PMID:9054656; IAGP PMID:8640229
- EPB42 (erythrocyte membrane protein band 4.2): implicated, IAGP PMID:1558976
- KLF1 (KLF transcription factor 1): implicated via orthology, IEA based on Klf1 (Mmu)
- SLC4A1 (solute carrier family 4 member 1 (Diego blood group)): implicated via orthology, IEA based on BOR1 (Sce) | implicated, IAGP PMID:8282779; IAGP PMID:9207478; IAGP PMID:9326249; 1 more
- SLC4A10 (solute carrier family 4 member 10): implicated via orthology, IEA based on BOR1 (Sce)
- SLC4A11 (solute carrier family 4 member 11): implicated via orthology, IEA based on BOR1 (Sce)
- SLC4A2 (solute carrier family 4 member 2): implicated via orthology, IEA based on BOR1 (Sce)
- SLC4A3 (solute carrier family 4 member 3): implicated via orthology, IEA based on BOR1 (Sce)
- SLC4A4 (solute carrier family 4 member 4): implicated via orthology, IEA based on BOR1 (Sce)
- SLC4A5 (solute carrier family 4 member 5): implicated via orthology, IEA based on BOR1 (Sce)
- SLC4A7 (solute carrier family 4 member 7): implicated via orthology, IEA based on BOR1 (Sce)
- SLC4A8 (solute carrier family 4 member 8): implicated via orthology, IEA based on BOR1 (Sce)
- SLC4A9 (solute carrier family 4 member 9): implicated via orthology, IEA based on BOR1 (Sce)
- SPTA1 (spectrin alpha, erythrocytic 1): implicated, IAGP PMID:15384986
- SPTB (spectrin beta, erythrocytic): implicated, IAGP PMID:19538529 | marker, IEP PMID:19538529 | implicated via orthology, IEA based on sptb (Dre)

Further genes annotated to more specific terms (1):
ADD2
